PMC8384902-mmc7.xlsx-163 NKX2-1 ChIP 3TF-KD-Unnamed 1 AR
Homo sapiens, Enrichr library Rummagene transcription factors

Study: PMC8384902
Set type: gene sets mined from supplementary tables of open-access papers
Resource: https://rummagene.com/

Genes (166):
ACSL1, ACSL3, ACYP2, ADAMTS14, APC, APLP2, APPL2, ARF5, ARL14EP, ARL6IP1, ARSK, B3GAT3, BORCS7, BTBD10, CAPN5, CAPZA1, CARD19, CCNA2, CCNB1, CCNB2, CD2AP, CDC20, CDH1, CDHR1, CDK1,
CDKN3, CENPE, CENPH, CENPI, CHML, CHUK, CKAP2, CKAP2L, CLPTM1L, CNBP, COTL1, CRELD2, CTNNB1, DAZAP2, DBF4, DBI, DCPH1, DCXR, DEK, DLGAP5, DNAJC19, EBPL, EID1, EIF4EBP1, ENOPH1,
EPS8, ERMARD, EXOSC1, FAR1, GAD2, GANC, GEMIN2, HMG20A, HMGB2, HMMR, HNRNPF, IGFBP2, IL6ST, KATNAL1, KCNMB4, KIF18A, KIF3A, KLHL2, KPNA2, LARP4, LBR, LMAN2, MAGT1, MAPK13, MICU1,
MIGA1, MINPP1, MORF4L1, MTFR1, MTX3, MYBL1, NAPB, NCBP2, NCBP2L, NDC80, NEMP1, NETO2, NEUROG2, NIBAN1, NOL4L, NUAK1, NUBP1, NUMB, NUSAP1, NXT2, OIP5, PACSIN2, PAK4, PDK1, PGRMC1,
PLA2G3, PNPLA8, POC1B, PPP1CC, PRNP, PRR11, PTPN1, PTTG1, PTTG2, PTTG3P, PWP2, PYCR3, R3HDM1, RAB28, RANGRF, RASA3, RCN2, RHEBL1, RHOQ, RPN1, RPRD1A, RTKN2, SACK1D, SAMD4B, SCP2,
SEC62, SERP1, SET, SETSIP, SLC16A1, SLC16A7, SLC25A11, SLC25A24, SLC25A30, SLC26A9, SLC35A2, SLC35B4, SLC71A2, SMARCE1, SMNDC1, SMYD3, STARD3NL, STK3, TCAIM, TFDP1, TFDP2, TFDP3, TMCO4, TMEM38A, TMPRSS3,
TMX3, TRUB1, UCK1, UFM1, UXS1, VBP1, VCL, VEGFA, VRK1, VWA2, WBP1, WDFY1, ZFAT, ZNF385B, ZXDA, ZXDB
